# regulation of growth hormone secretion

Organism: Mus musculus
Source: miEAA, miRPathDB GO Biological process mature

microRNAs (3):
mmu-miR-211-5p, mmu-miR-3074-1-3p, mmu-miR-875-5p
